calcium-dependent activation of synaptic vesicle fusion
Macaca mulatta, Gene Ontology annotations

The regulatory process by which increased cytosolic calcium levels lead to the the fusion of synaptic vesicles with the presynaptic active zone membrane by bringing primed synaptic vesicle membrane into contact with membrane presynaptic active zone membrane.

Identifier: GO:0099502
Parent terms: is a positive regulation of synaptic vesicle fusion to presynaptic active zone membrane; part of synaptic vesicle exocytosis
Aspect: biological process
Evidence codes: IBA biological aspect of ancestor; IEA electronic annotation

Genes annotated directly (3):
- DOC2A (double C2 domain alpha): involved in, IBA; IEA
- SYT1 (synaptotagmin 1): involved in, IBA; IEA
- SYT9 (synaptotagmin 9): involved in, IEA

Genes annotated directly: involved in, IBA (11):
- DOC2B (double C2 domain beta)
- SYT8 (synaptotagmin 8)
- SYT7 (synaptotagmin 7)
- RPH3A (rabphilin 3A)
- DOC2G (double C2 domain gamma)
- SYT5 (synaptotagmin 5)
- SYT11 (synaptotagmin 11)
- SYT4 (synaptotagmin 4)
- SYT13 (synaptotagmin 13)
- SYT2 (synaptotagmin 2)
- RPH3AL (rabphilin 3A like (without C2 domains))
